Organism: Homo sapiens
Source: Enrichr library GO Biological Process 2026
Set type: genes annotated to a Gene Ontology biological process
Resource: http://www.geneontology.org/

Genes (29):
- EYA3 (EYA transcriptional coactivator and phosphatase 3)
- MAPK7 (mitogen-activated protein kinase 7)
- IFI6 (interferon alpha inducible protein 6)
- TNF (tumor necrosis factor)
- MAP2K5 (mitogen-activated protein kinase kinase 5)
- RET (ret proto-oncogene)
- NRG1 (neuregulin 1)
- UNC5B (unc-5 netrin receptor B)
- HTRA2 (HtrA serine peptidase 2)
- BCL2L1 (BCL2 like 1)
- MCL1 (MCL1 apoptosis regulator, BCL2 family member)
- KLF4 (KLF transcription factor 4)
- EYA4 (EYA transcriptional coactivator and phosphatase 4)
- PPP2R1B (protein phosphatase 2 scaffold subunit Abeta)
- BCL2 (BCL2 apoptosis regulator)
- TERT (telomerase reverse transcriptase)
- GATA1 (GATA binding protein 1)
- IL1B (interleukin 1 beta)
- HSPA1B (heat shock protein family A (Hsp70) member 1B)
- GDNF (glial cell derived neurotrophic factor)
- EYA1 (EYA transcriptional coactivator and phosphatase 1)
- SNAI2 (snail family transcriptional repressor 2)
- PF4 (platelet factor 4)
- INHBA (inhibin subunit beta A)
- AKT1 (AKT serine/threonine kinase 1)
- EYA2 (EYA transcriptional coactivator and phosphatase 2)
- IL1A (interleukin 1 alpha)
- CSF2 (colony stimulating factor 2)
- HSPA1A (heat shock protein family A (Hsp70) member 1A)

Gene list: Regulation of Extrinsic Apoptotic Signaling Pathway in Absence of Ligand (GO:2001239)
